Compound: isopentenyl pyrophosphate
Species: Homo sapiens
Database: DSigDB
Evidence: text mining of abstracts

Genes named with it (5):
- FES (FES proto-oncogene, tyrosine kinase): PMID 20643967, 23137178, 23276703, 20801032, 21872968, 20855217
- IL2 (interleukin 2): PMID 21406498, 21406498, 21931292, 20483757, 20738419, 21403900
- ATP8A2 (ATPase phospholipid transporting 8A2): PMID 22533411, 24921065, 24806808, 21420384, 20402538, 20392112
- NLN (neurolysin): PMID 23819803, 20552672, 19903472, 22839733, 23178484, 23316732
- KLHL27 (kelch like family member 27): PMID 25090614, 22820710, 21646473, 23907071, 22806807, 24796858
